GO term: nucleobase catabolic process
Species: Caenorhabditis elegans
Database: Gene Ontology annotations
Description: The chemical reactions and pathways resulting in the breakdown of a nucleobase, a nitrogenous base that is a constituent of a nucleic acid.
Identifier: GO:0046113
Synonyms: nucleobase breakdown; nucleobase catabolism; nucleobase degradation
Parent terms: is a catabolic process; is a nucleobase metabolic process
Child terms with annotated genes: pyrimidine nucleobase catabolic process (7)
Aspect: biological process
Evidence codes: ISS sequence or structural similarity

Genes annotated directly (2):
- dhp-1 (Dihydropyrimidinase 1): involved in, ISS PMID:11167013
- dhp-2 (Dihydropyrimidinase 2): involved in, ISS PMID:11167013

Further genes annotated to more specific terms (5):
alh-8, dpyd-1, unc-33, upb-1, upp-1
